crna
Homo sapiens, Harmonizome dataset GeneRIF Biological Term Annotations

Set type: biological term
Association: gene-biological term associations from literature-supported statements describing functions of genes
Measurement: association by literature curation

Genes (7):
CCND1, CDCA5, CDK5, CLCN1, DEFB106A, SLC12A5, SLC1A3
